nasal cavity adenocarcinoma
Homo sapiens, Rat Genome Database disease ontology annotations

A nasal cavity carcinoma that derives from epithelial cells of glandular origin.

Identifier: DOID:4930
Synonyms: adenocarcinoma of nasal cavity; adenocarcinoma of the nasal cavity
Parent terms: is a adenocarcinoma; is a nasal cavity carcinoma
Evidence codes: IEP expression pattern

Genes annotated directly (1):
- CLU (clusterin): IEP PMID:19903339
